Organism: Homo sapiens
Source: ChEA3 tissue library, innate immunity
Content: genes co-expressed with the factor in samples of this tissue

Co-expressed genes (300):
DPF3 MACROD2 NKAIN3 SLC35E2A CREB1 CNTNAP3 KLHL42 EBF1 DDHD2 PCDHB9 IGSF9B ZNF382 CNTNAP3B RALGPS2 JPH3 PPIL6 ZNF827 DPY19L2 TNFRSF19 GREB1L IFT81 PCSK2 ZNF154 SAMD5 RP11-722G7.1
XKR4 ZNF532 LMBR1 ARMH4 SKIDA1 ZNF507 RFX3 ZNF292 PREX2 AFAP1 WDR17 CLASP1 IFT38 ZNF623 RIMKLA POMGNT1 MAGI2 FAM162A PCLO CHIC1 DZIP3 TMEM106B ZNF385D RADX LSM11
TEAD1 PLEKHG1 ACBD6 MTCL3 MTX3 GSK3B DCC CACNA1E TMEM169 ZNF608 ERBB4 CELSR2 SCRN3 TLCD3B NLGN4Y FOXP2 EML5 GABRB3 PTPRG PPP1R9A DNAJC18 CADPS2 RELN ZIC5 LRRC4C
CBX5 ZC3H13 NKAPD1 TP53BP1 TRIM2 ROBO1 RYR3 CSMD2 VGLL3 STC1 GRID1 MARCHF6 THSD7A CASC3 PDE3A PCDH15 OBSCN FAT1 TMTC4 PRPF38A ZFHX4 NTRK2 TENM1 CNPY1 CDH8
ADCY6 AFDN SCAI TMEM47 ZFPM2 LRP6 NSD3 MIR1915HG RFTN2 FLRT3 SEPTIN7 TMEM108 NBEA FIGN IFT80 UBE2Q2P2 NEO1 ARHGEF9 GET1 PTPN21 CEP97 SAMD8 LIPG ZIC3 ARPP21
PHF6 LRATD1 LIFR BCL11B TTLL7 FAT3 ZNF74 NECTIN3 ABAT HIP1R KIF1B SCRN1 CLVS2 MYO16 FZD3 DSCAML1 IGFBPL1 MBOAT2 TOX3 SETBP1 EDNRB ZNF334 DYNC2H1 ARL10 NAP1L1P1
ADGRL3 CRACD SCN3A MYEF2 PCYT1B LRP2 NALCN GJC1 POPDC1 NF1 CADM3 PLCH1 EPHA5 RSBN1 MPDZ TENM3 ITGB8 PCDHB2 ZNF558 GABRG2 GUCY1A2 SRP9 STK33 NECAB1 CSRNP3
SPOCK1 LRP1B CH17-296N19.1 TET1 SOX4 COL19A1 MAP4K4 DACH1 ASXL3 AKT3 PCDH18 SCN8A KIAA1958 KLHDC2 SLC7A14 PTPRT MAGI3 KIAA1549 DDX6 NCKAP5 NEUROG2 CACNG8 PCDH17 PNMA2 DENND5B
PCDHB3 POU3F4 SPAST ADGRL2 FRMD3 SPECC1L ZKSCAN1 PABPC5 ZNF521 ST8SIA1 SOX9 MINDY2 ABI2 FAM161A MYT1L TNKS MMP16 ZSCAN23 EFNB2 RUFY3 CNTN2 LRCH2 TUT4 KCNN3 AKAP6
TJP1 FER PYGO1 COL4A5 FAT4 NOS1AP ZNF138 SHROOM3 MAP3K9 IGDCC3 MSI2 HACE1 GRIA3 RAD17 CEP63 TMEM170A LRATD2 GAREM1 IGSF11 KIT MCC KALRN PDE1C ERBB2 PCDH10
ENAH FNBP1L KATNAL1 MASP1 ASCL1 COL11A1 TUNAR WNK3 ZEB1 GPC2 GAB1 ADCYAP1R1 TMEM200C APBA2 FAN1 DLG5 RORA WNT3 MYH10 BICD1 FGFBP3 TSPAN6 ADCY1 KLHL23 DOK6
SLC16A14 AP2B1 RP3-403A15.5 TMEM231 STOX2 FREM2 MAP2 NCKAP1 UNC5D CECR2 PARD3B ROBO2 MID1 RPRD1A LIX1L ZNF605 MAGI1 TMEFF1 ELAVL2 CFAP91 CELSR3 PCDHB10 SGCB PTCH1 SDK1

Transcription factor: SOX5 (SRY-box transcription factor 5)
